# Cercopithecine alphaherpesvirus 2 envelope glycoprotein D (gene: US6)

Organism: Homo sapiens
Source: Enrichr library Virus-Host PPI P-HIPSTer 2020
Set type: human proteins that interact, or are predicted to interact, with a virus or viral protein
Resource: http://phipster.org/

Genes (95):
- VSTM2B (V-set and transmembrane domain containing 2B)
- YWHAB (tyrosine 3-monooxygenase/tryptophan 5-monooxygenase activation protein beta)
- NECTIN3 (nectin cell adhesion molecule 3)
- SIRPA (signal regulatory protein alpha)
- ICOS (inducible T cell costimulator)
- KIR3DS1 (killer cell immunoglobulin like receptor, three Ig domains and short cytoplasmic tail 1)
- FN1 (fibronectin 1)
- TP53 (tumor protein p53)
- EP300 (EP300 lysine acetyltransferase)
- CD8A (CD8 subunit alpha)
- YWHAG (tyrosine 3-monooxygenase/tryptophan 5-monooxygenase activation protein gamma)
- MYBPHL (myosin binding protein H like)
- CXADR (CXADR cell adhesion molecule)
- TAPBPL (TAP binding protein like)
- BSG (basigin (Ok blood group))
- ARRB2 (arrestin beta 2)
- ARHGEF4 (Rho guanine nucleotide exchange factor 4)
- TTN (titin)
- FGFR1 (fibroblast growth factor receptor 1)
- HHLA2 (HHLA2 member of B7 family)
- PILRB (paired immunoglobin like type 2 receptor beta)
- CTLA4 (cytotoxic T-lymphocyte associated protein 4)
- LILRB1 (leukocyte immunoglobulin like receptor B1)
- LILRB2 (leukocyte immunoglobulin like receptor B2)
- CD4 (CD4 molecule)
- PALLD (palladin, cytoskeletal associated protein)
- MAG (myelin associated glycoprotein)
- TIGIT (T cell immunoreceptor with Ig and ITIM domains)
- ESR1 (estrogen receptor 1)
- SIRPB2 (signal regulatory protein beta 2)
- EDAR (ectodysplasin A receptor)
- GRB2 (growth factor receptor bound protein 2)
- IGSF8 (immunoglobulin superfamily member 8)
- TRIB3 (tribbles pseudokinase 3)
- BTNL10P (butyrophilin like 10, pseudogene)
- VTCN1 (V-set domain containing T cell activation inhibitor 1)
- VCAM1 (vascular cell adhesion molecule 1)
- LRRC24 (leucine rich repeat containing 24)
- TRB (T cell receptor beta locus)
- CADM3 (cell adhesion molecule 3)
- CEACAM16 (CEA cell adhesion molecule 16, tectorial membrane component)
- ATM (ATM serine/threonine kinase)
- SIGLEC1 (sialic acid binding Ig like lectin 1)
- EZR (ezrin)
- CD274 (CD274 molecule)
- VPREB3 (V-set pre-B cell surrogate light chain 3)
- CD276 (CD276 molecule)
- VSTM5 (V-set and transmembrane domain containing 5)
- SIRPB1 (signal regulatory protein beta 1)
- STAT3 (signal transducer and activator of transcription 3)
- SRC (SRC proto-oncogene, non-receptor tyrosine kinase)
- FGFR2 (fibroblast growth factor receptor 2)
- TNFRSF14 (TNF receptor superfamily member 14)
- BTNL8 (butyrophilin like 8)
- YWHAQ (tyrosine 3-monooxygenase/tryptophan 5-monooxygenase activation protein theta)
- NGFR (nerve growth factor receptor)
- TNFRSF10D (TNF receptor superfamily member 10d)
- CD101 (CD101 molecule)
- RAD23B (RAD23 nucleotide excision repair protein B)
- MSN (moesin)
- HAPLN4 (hyaluronan and proteoglycan link protein 4)
- STAT1 (signal transducer and activator of transcription 1)
- NECTIN4 (nectin cell adhesion molecule 4)
- VSTM4 (V-set and transmembrane domain containing 4)
- TRGV3 (T cell receptor gamma variable 3)
- CD300LB (CD300 molecule like family member b)
- SLAMF6 (SLAM family member 6)
- EGFR (epidermal growth factor receptor)
- BCAN (brevican)
- YWHAZ (tyrosine 3-monooxygenase/tryptophan 5-monooxygenase activation protein zeta)
- YWHAH (tyrosine 3-monooxygenase/tryptophan 5-monooxygenase activation protein eta)
- ADRB2 (adrenoceptor beta 2)
- ITGA4 (integrin subunit alpha 4)
- UBD (ubiquitin like modifier D)
- NPM1 (nucleophosmin 1)
- SCN2B (sodium voltage-gated channel beta subunit 2)
- BTNL9 (butyrophilin like 9)
- ERMAP (erythroblast membrane associated protein (Scianna blood group))
- TNFRSF1A (TNF receptor superfamily member 1A)
- CD48 (CD48 molecule)
- CD79B (CD79b molecule)
- PDCD1 (programmed cell death 1)
- YWHAE (tyrosine 3-monooxygenase/tryptophan 5-monooxygenase activation protein epsilon)
- SFN (stratifin)
- EPHA2 (EPH receptor A2)
- BAG3 (BAG cochaperone 3)
- DSCAM (DS cell adhesion molecule)
- VSIG4 (V-set and immunoglobulin domain containing 4)
- UBC (ubiquitin C)
- MYBPC3 (myosin binding protein C3)
- NECTIN1 (nectin cell adhesion molecule 1)
- JAM2 (junctional adhesion molecule 2)
- HMCN1 (hemicentin 1)
- HEPACAM (hepatic and glial cell adhesion molecule)
- AP2A1 (adaptor related protein complex 2 subunit alpha 1)
